Organism: Homo sapiens
Source: Human Phenotype Ontology gene annotations

Genes with this phenotype in their diseases (1):
- FBN1 (fibrillin 1): Marfan syndrome (OMIM:154700, very rare)

Phenotype: Spontaneous cerebrospinal fluid leak
A spontaneous cerebrospinal fluid leak (SCSFL) is a spontaneous and unexplained leak of the cerebrospinal fluid from the dura surrounding either the brain (cranial leak) or spine (spinal leak).
Identifier: HP:0032934
Parent terms: is a Abnormal meningeal morphology
